Organism: Mus musculus
Source: CellMarker 2.0
Tissue: Blood vessel
Condition: Glioblastoma

Marker genes (4):
- Slc1a: experiment (PMID 33367832)
- Apoe (apolipoprotein E): experiment (PMID 33367832)
- Aldoc (aldolase C, fructose-bisphosphate): experiment (PMID 33367832)
- Cspg5 (chondroitin sulfate proteoglycan 5): experiment (PMID 33367832)

Cell type: Astrocyte, Blood vessel, Glioblastoma
Cell Ontology: CL:0000127
Papers: Identification of diverse tumor endothelial cell populations in malignant glioma. Neuro-oncology 2020 (PMID 33367832)
